# NR0B1 (nuclear receptor subfamily 0 group B member 1)

Organism: Homo sapiens
Source: ChEA3 tissue library, hematopoietic
Content: genes co-expressed with the factor in samples of this tissue

Co-expressed genes (300):
PCDHA12, NES, ADAMTS19, TBX3, TUBB2B, MAP1B, LGR5, RP11-359E7.3, NRCAM, GSC, RGS5, MEX3A, CLVS2, DOK4, SPRY4, PCDHA11, PCDHA2, PHOX2A, UBL4B, KRT16P3, ELAVL4, FAM163B, MYCN, GPR50, DDC,
HAND2, L1CAM, CH17-140K24.5, MACROH2A2, HOXC5, NEFL, PTN, NTS, HMX1, MYL7, PHYHIPL, SCG2, DIO3, ODAM, KRT16P1, TLX2, MARCHF11, STMN2, MB, SHC3, TBX2, NLGN4X, PRPH, TAGLN3, IGFBPL1,
CACNG7, HRH3, CNTFR, KRT16P2, OLFM2, TEAD1, MAB21L1, NKX1-2, FAM167A, ADAMTS9, NKAIN1, ATP12A, RP11-415I12.2, RHOBTB3, SLC18A3, KIF5C, GRP, NEFM, OR5H5P, INA, UNC5B, VIP, CPLX2, AC009014.3, CER1,
TH, BAMBI, SLC6A15, OR7E101P, MAB21L2, MAP2, GAP43, ANK2, IRS4, ARHGAP40, PFN2, CCND1, TRIM67, PLPPR5, SNAP91, SYN2, CHST8, PCDHB4, KIF26B, DAB2IP, TUB, FERMT2, PHF21B, TCEAL7, VANGL2,
SMAD6, UCHL1, SYNPO2, RIMS4, ST8SIA2, TFAP2B, CHRM2, DPYSL4, PRSS12, RTL5, CRABP2, PCDHA8, MTUS1, RBFOX2, HOXC8, SFRP1, FAIM2, COL26A1, MARK1, MLLT11, ZIC3, IGSF9B, SOX17, CHGA, SLCO2A1,
SALL1, PDZD4, PCDHB6, LEFTY1, TPBGL, SYT4, HOXC4, ASCL1, CNTN2, GJA1, RASL11B, FABP6, TENM3, NSG2, RAI2, KB-1269D1.8, NMNAT2, DKK1, GNAO1, TBX20, HAND1, SLITRK6, KIF21A, EVX1, CDK5R2,
DQX1, NR5A1, INSRR, GAL3ST3, GAL, PHOX2B, IGFBP5, CLDN6, GATA6, HOXD8, UNC5C, SHISA3, RIMBP2, CEND1, CACNG4, CELF3, EDNRA, SNAP25, SCRT2, CBLN1, MSANTD3-TMEFF1, TWIST1, SEZ6L2, GRIA2, HOXD9,
SRRM3, MSX2, HSPB8, SCGN, INSM2, SPATS1, NACAD, TBXT, FTH1P2, APLNR, VGF, LRRTM1, AC009336.19, KLHL13, POPDC3, PCDHGC3, ANTXR1, NCS1, VAX2, CAMSAP2, SFRP2, PCDHGC4, PITX2, TEAD2, FLRT3,
MATN3, TRIO, C14orf132, ISL1, HOXD4, JPH4, FAM222A, CRMP1, XKR7, PODXL, RPRM, ZNF423, FBN2, PCDH18, SP5, LHX1, LIN28A, NUAK1, CDH24, CHRNB2, IL13RA2, RET, PLPPR4, SEPTIN10, RP11-746P2.3,
LYPD6, DDR2, CRIPTO, SCRT1, ADAM23, PCDHAC2, MYO1B, DGKI, DLG5, RP11-656G20.1, FEV, GATA4, PRSS35, RCOR2, EML5, PEG10, KCNC1, MAGEB17, STAR, B4GALNT1, ISM1, ENAH, PRTG, ALCAM, TMEM151B,
FSCN1, HOXD3, KCNJ8, KITLG, BDKRB2, LRRC4B, GATA3, RGS4, PTMS, GREM1, WLS, OR5AO1P, SCARF2, BMP4, TRIL, TRABD2B, CALCR, FTH1P15, PRIMA1, TAFA5, VSTM2B, GRIN1, LEFTY2, NYAP1, SCG5,
KCTD12, SHISA6, COL11A1, TCAF1, FZD7, PDIA2, SP6, GPRIN1, SNX7, DBN1, KRT8, TMEM198, BMP2, KIAA0408, HR, FAM131C, RP11-496I2.8, FBXL7, NAV2, LRRN1, CPE, RNF112, PCDH1, CCDC3, ITLN2
